Gene set: Abnormal Embryo Size (MP:0001697)
Species: Mus musculus
Database: Enrichr library KOMP2 Mouse Phenotypes 2022
Set type: genes associated with a phenotype
Resource: https://www.mousephenotype.org/

Genes (283):
Wdr59, Orai1, Cep83, Gjc1, Erf, Golga7, Acat2, Sash1, Vps37a, Srsf5, Pibf1, Lamtor4, Tdo2, Eya4, Ift88, Rbm48, Zwilch, Atp13a1, Tuba1a, Arhgef12, Pcsk5, Tbx4, Asb2, Srsf6, Pcgf1,
Dst, Ppfia1, Plod2, Arid3a, Rad9a, Romo1, Aimp1, Chtf18, Dzip1l, Nr6a1, Plod3, Kif1b, Jup, Tusc3, Tmem209, Mmachc, Dis3l2, Sptlc1, Ptpn12, Klb, Smg9, Mtf1, Tedc1, Hmg20a, C2cd3,
Mdh2, Ace, Ggnbp2, Bmp4, Chmp7, Xpot, Crispld2, Actr5, Myh8, Pptc7, Sfr1, Mapkap1, Mfsd2a, Wdr91, Ippk, Psph, Pcgf3, Oser1, Smarcad1, Clec16a, Fgd1, Alg6, Pigq, Ndel1, Snx3,
Itpr1, Mvk, Laptm4b, Zc3h13, Hsf1, Ints10, Flii, S100a16, Wdr45b, Slc35b4, Kctd3, Ndufs2, Aph1a, Egr1, Alg10, Nsmce1, Cdk4, Fadd, Prdm12, Dhx29, Kcnj13, Hibch, Gata2, Ly6e, Cnbp,
Celf1, Asf1a, Nxn, Chd1, E2f3, Cdan1, Inpp5a, Ranbp1, Ino80d, Srd5a3, Cbx4, Bcl7a, Irx1, Psmg1, Eif2b4, Eif4enif1, Slc35d1, Dpf2, Klf16, Ola1, Cgn, Cramp1, Tmem70, Rttn, Exoc3l2,
Cdk17, Rbm45, Ndufs7, Tm2d1, Vps25, Phip, Get1, Clcc1, Ubxn7, Fgfr1, Ubap2l, Atg7, Mccc1, Inpp5e, Shmt2, Tead1, Papola, Krit1, Ift54, Zfp91, Mthfd2, Lrp1, Cdk8, Rrp8, Elavl1,
Adar, Cox6b1, Polr3gl, Nsmce2, Bcl9l, Tnnc1, Rexo1, Ipo9, Sart3, Bmi1, Rab2a, Piezo1, Gjb3, Cdk20, Ppox, Chchd1, Med1, Cct5, Tmem132a, Alg8, Septin11, Pdhb, Kctd15, Myo18a, Ilk,
Mrap, Ubxn2a, Ccnq, Ipo4, Prrc2c, Rmp64, Diaph3, Pqbp1, Ap2b1, Myo1h, Slc25a1, Flywch1, Ube3b, Junb, Axin2, B3galnt2, Fus, Mrpl58, Arih2, Nufip2, Arf4, Pfdn5, Slmap, Ckap4, Rnf4,
Ubn2, Sppl3, Slc7a7, Fgf3, Pgm1, Vps4a, Pfdn1, Hmgn2, Ppp1r35, Nobox, Coq6, Thoc6, Gpaa1, Hyls1, Gna13, Cacna1s, Cpd, Dync2i1, Ckap5, Ino80c, Piezo2, Slc30a9, Memo1, Trib1, Opa1,
Casc3, Med16, Adamts9, Ndufaf8, Tmem100, Anapc15, Coa5, Calu, Cox7c, Dnmt3a, Ddx39a, Csk, Sec24b, Ubp1, Rfc1, Lmbrd1, B4galt5, Rsu1, Acvr2a, Glmn, Borcs5, Phgdh, Pik3c2a, Gnpda1, Pex6,
Chp1, Abca1, Stxbp1, Gys1, Scrib, Ptov1, Nabp2, Folr1, Tbc1d32, Med28, Rsf1, Fzr1, Eif4h, Pex19, Cul5, Cdc42bpb, Rnf31, Dbn1, Hnrnpab, Sufu, Lrrc8a, L3mbtl3, Ddx31, Slc36a1, Ankrd52,
Tctn3, St14, Arhgap31, Tm9sf2, Tmem131, Fgf9, Ankmy2, Ift52
